Organism: Homo sapiens
Source: Human Phenotype Ontology gene annotations

Genes with this phenotype in their diseases (2):
- ALMS1 (ALMS1 centrosome and basal body associated protein): Alström syndrome (ORPHA:64, occasional)
- PEPD (peptidase D): Prolidase deficiency (ORPHA:742, occasional)

Phenotype: Recurrent cystitis
Repeated infections of the urinary bladder.
Identifier: HP:0012786
Synonyms: Recurrent bladder infections
Parent terms: is a Recurrent urinary tract infections; is a Unusual cystitis
